negative regulation of calcium-mediated signaling
Homo sapiens, Harmonizome dataset GO Biological Process Annotations 2015

Any process that stops, prevents, or reduces the frequency, rate or extent of calcium-mediated signaling. (Gene Ontology, GO_0050849)

Link: http://amigo.geneontology.org/amigo/term/GO:0050849
Set type: biological process

Genes (7):
ATP2B4, CHP1, CMYA5, ITPR1, PLEK, PRNP, SLA2
